Organism: Mus musculus
Source: MSigDB 2026.2.Mm, GO biological process

Members (10):
- Edem2 (ER degradation enhancer, mannosidase alpha-like 2)
- Edem1 (ER degradation enhancer, mannosidase alpha-like 1)
- Man1a (mannosidase 1, alpha)
- Aga (aspartylglucosaminidase)
- Engase (endo-beta-N-acetylglucosaminidase)
- Oga (O-GlcNAcase)
- Large1 (LARGE xylosyl- and glucuronyltransferase 1)
- Edem3 (ER degradation enhancer, mannosidase alpha-like 3)
- Man1b1 (mannosidase, alpha, class 1B, member 1)
- Fktn (fukutin)

Gene set: GOBP_PROTEIN_DEGLYCOSYLATION
protein deglycosylation
Exact source: GO:0006517
